apoptotic cell clearance
Homo sapiens, Gene Ontology annotations

The recognition and removal of an apoptotic cell by a neighboring cell or by a phagocyte.

Identifier: GO:0043277
Synonyms: apoptotic cell removal; efferocytosis; programmed cell clearance
Parent terms: is a phagocytosis
Child terms with annotated genes: engulfment of apoptotic cell (9); recognition of apoptotic cell (4); neutrophil clearance (3)
Aspect: biological process
Evidence codes: IBA biological aspect of ancestor; IDA direct assay; IEA electronic annotation; IGI genetic interaction; IMP mutant phenotype; ISS sequence or structural similarity

Genes annotated directly (17):
- ADGRB1 (adhesion G protein-coupled receptor B1): involved in, IMP PMID:24509909
- ALOX15 (arachidonate 15-lipoxygenase): involved in, ISS; IEA
- DNASE2 (deoxyribonuclease 2, lysosomal): involved in, IMP PMID:29259162; IMP PMID:31775019
- GAS6 (growth arrest specific 6): involved in, IDA PMID:21501828; IEA
- HAVCR1 (hepatitis A virus cellular receptor 1): involved in, IDA PMID:18082433
- HMGB1 (high mobility group box 1): involved in, IDA PMID:18768881
- ITGAV (integrin subunit alpha V): involved in, IGI with UniProtKB:P43406 PMID:20826760; ISS; IEA
- ITGB3 (integrin subunit beta 3): involved in, IGI with UniProtKB:O54890 PMID:20826760; IEA
- LRP1 (LDL receptor related protein 1): involved in, ISS
- MFGE8 (milk fat globule EGF and factor V/VIII domain containing): involved in, IEA
- NR1H3 (nuclear receptor subfamily 1 group H member 3): involved in, IMP PMID:19628791
- RARA (retinoic acid receptor alpha): involved in, IMP PMID:19628791
- TGM2 (transglutaminase 2): involved in, IDA PMID:19628791
- TIMD4 (T cell immunoglobulin and mucin domain containing 4): involved in, IDA PMID:18082433; IDA PMID:32703939; IBA
- TREM2 (triggering receptor expressed on myeloid cells 2): involved in, ISS; IEA
- TYRO3 (TYRO3 protein tyrosine kinase): involved in, ISS
- TYROBP (transmembrane immune signaling adaptor TYROBP): involved in, ISS; IEA

Further genes annotated to more specific terms (13):
- ANXA1 (annexin A1)
- BECN1 (beclin 1)
- FCN1 (ficolin 1)
- FCN2 (ficolin 2)
- FCN3 (ficolin 3)
- MEGF10 (multiple EGF like domains 10)
- RAC1 (Rac family small GTPase 1)
- SCARB1 (scavenger receptor class B member 1)
- THBS1 (thrombospondin 1)
- XKR4 (XK related 4)
- XKR6 (XK related 6)
- XKR7 (XK related 7)
- XKR8 (XK related 8)
